Organism: Macaca mulatta
Source: Gene Ontology annotations
Aspect: biological process
Evidence codes: IEA electronic annotation

Genes annotated directly (1):
- DGUOK (deoxyguanosine kinase): involved in, IEA

GO term: dAMP salvage
Any process which produces a dAMP from derivatives of it, without de novo synthesis.
Identifier: GO:0106383
Parent terms: is a dAMP biosynthetic process; is a purine deoxyribonucleotide salvage
